autosomal recessive nonsyndromic deafness 61
Xenopus laevis, Alliance of Genome Resources disease annotations

An autosomal recessive nonsyndromic deafness that is characterized by early childhood-onset moderate to severe sensorineural hearing loss and has material basis in mutation in the SLC26A5 gene on chromosome 7q22.

Identifier: DOID:0110513
Synonyms: autosomal recessive deafness 61; AUTOSOMAL RECESSIVE NONSYNDROMIC HEARING LOSS 61; DFNB61
Parent terms: is a autosomal recessive nonsyndromic deafness
Evidence codes: IEA electronic annotation

Associated genes (2):
- slc26a5.S (solute carrier family 26 member 5 S homeolog): implicated via orthology, IEA based on SLC26A5 (Hsa)
- slc26a5.L (solute carrier family 26 member 5 L homeolog): implicated via orthology, IEA based on SLC26A5 (Hsa)
